# GO0016589 nurf complex

Organism: Mus musculus
Source: miEAA, miRWalk GO mature

microRNAs (7):
mmu-mir-100, mmu-miR-136-5p, mmu-miR-149-5p, mmu-miR-181a-5p, mmu-miR-34b-5p, mmu-miR-758-3p, mmu-miR-9-5p
